Organism: Bos taurus
Source: Gene Ontology annotations
Aspect: biological process
Evidence codes: IBA biological aspect of ancestor; IEA electronic annotation

Genes annotated directly (4):
- CISH (cytokine inducible SH2 containing protein): involved in, IBA
- SOCS1 (suppressor of cytokine signaling 1): involved in, IBA; IEA
- SOCS2 (suppressor of cytokine signaling 2): involved in, IBA
- SOCS3 (suppressor of cytokine signaling 3): involved in, IBA

Genes annotated directly: involved in, IEA (5):
NF2, PIAS1, BCL3, PTPRC, SH2B3

GO term: negative regulation of receptor signaling pathway via JAK-STAT
Any process that stops, prevents, or reduces the frequency, rate or extent of a receptor signaling pathway via JAK-STAT.
Identifier: GO:0046426
Synonyms: down regulation of JAK-STAT cascade; down-regulation of JAK-STAT cascade; downregulation of JAK-STAT cascade
Parent terms: is a regulation of receptor signaling pathway via JAK-STAT; is a negative regulation of receptor signaling pathway via STAT
Regulates: negatively regulates cell surface receptor signaling pathway via JAK-STAT
